5'-(N(7)-methyl 5'-triphosphoguanosine)-[mRNA] diphosphatase activity
Drosophila melanogaster, Gene Ontology annotations

Catalysis of the reaction: a 5'-end (N2,N2,N7-trimethyl 5'-triphosphoguanosine)-ribonucleoside in mRNA + H2O = a 5'-end diphospho-ribonucleoside in mRNA + 2 H+ + N7-methyl-GMP. Can also use (N7-methyl 5'-triphosphoguanosine)-ribonucleoside in mRNA as a substrate.

Identifier: GO:0140932
Synonyms: m(7)GpppN m(7)GMP phosphohydrolase activity; m(7)GpppX diphosphatase activity; m(7)GpppX pyrophosphatase activity
Parent terms: is a pyrophosphatase activity
Aspect: molecular function
Evidence codes: IEA electronic annotation; ISS sequence or structural similarity

Genes annotated directly (1):
- Dcps (Decapping enzyme, scavenger): enables, IEA; ISS
